# APHA Compound 8

Organism: Homo sapiens
Source: Probes & Drugs

Targets (12):
- HDA106: biochemical pActivity 7.0
- HDAC1 (histone deacetylase 1): biochemical pActivity 7.0
- HDAC10 (histone deacetylase 10): biochemical pActivity 7.0
- HDAC11 (histone deacetylase 11): biochemical pActivity 7.0
- HDAC2 (histone deacetylase 2): biochemical pActivity 7.0
- HDAC3 (histone deacetylase 3): biochemical pActivity 7.0
- HDAC4 (histone deacetylase 4): biochemical pActivity 7.0
- HDAC5 (histone deacetylase 5): biochemical pActivity 7.0
- HDAC6 (histone deacetylase 6): biochemical pActivity 7.0
- HDAC7 (histone deacetylase 7): biochemical pActivity 7.0
- HDAC8 (histone deacetylase 8): biochemical pActivity 7.0
- HDAC9 (histone deacetylase 9): biochemical pActivity 7.0
